# Fc receptor signaling pathway

Organism: Danio rerio
Source: Gene Ontology annotations
Aspect: biological process
Evidence codes: IEA electronic annotation

The series of molecular signals initiated by the binding of the Fc portion of an immunoglobulin to an Fc receptor on the surface of a target cell, and ending with the regulation of a downstream cellular process, e.g. transcription. The Fc portion of an immunoglobulin is its C-terminal constant region.

Genes annotated directly (2):
- kitb (KIT proto-oncogene, receptor tyrosine kinase b): involved in, IEA
- kita (KIT proto-oncogene, receptor tyrosine kinase a): involved in, IEA

Further genes annotated to more specific terms (1):
- fer (fer tyrosine kinase)

Identifier: GO:0038093
Synonyms: Fc receptor signalling pathway
Parent terms: is a immune response-regulating cell surface receptor signaling pathway
Child terms with annotated genes: Fc-epsilon receptor signaling pathway (1)
